microRNA set: DPH3
Species: Homo sapiens
Database: miEAA, miRTarBase mature

microRNAs (12):
hsa-miR-1179, hsa-miR-1250-3p, hsa-miR-153-5p, hsa-miR-4520-2-3p, hsa-miR-4529-3p, hsa-miR-5696, hsa-miR-579-3p, hsa-miR-6072, hsa-miR-6507-3p, hsa-miR-664b-3p, hsa-miR-6758-3p, hsa-miR-6891-3p
